microRNA set: Acute myocardial infarction
Species: Rattus norvegicus
Database: miEAA, MNDR precursor

microRNAs (10):
rno-let-7e, rno-mir-1, rno-mir-145, rno-mir-15b, rno-mir-208a, rno-mir-21, rno-mir-214, rno-mir-23a, rno-mir-31a, rno-mir-499
